Gene list: FTC238
Species: Homo sapiens
Database: Harmonizome dataset CCLE Cell Line Gene Mutation Profiles
Set type: cell line
Association: gene-cell line associations by mutation of gene in cell line
Measurement: gene mutation by hybrid capture sequencing

Genes (164):
ABCC3, ABCC4, ABL2, ACVR1B, ADAM12, ADAM18, ADAM28, ADCK2, ADGRB1, ADGRB3, AKAP6, AKT2, ALS2, ANAPC5, ARID1A, ATRX, BAX, BCL9, BMP2K, BMP4, BRAF, BRCA1, CACNA1F, CARD11, CCNT1,
CDH1, CDH3, CDK11B, CDKN1A, CHD8, CHD9, CLK2, CLP1, CLTCL1, CREB3L2, CSMD3, CSNK1G3, CTDSPL, DBN1, DIP2C, DST, DUSP6, EDN1, EML4, ERBB2, ERCC6, ETV1, EWSR1, EXT1, FANCM,
FGFR3, FLI1, FLNC, FLT4, FN1, FRS2, GLI3, GRIA3, GUCY2C, HIF1A, HOXA13, HSP90B1, IGFBP5, ILK, INSR, IRAK3, ITPR1, ITPR2, KAT6A, KAT7, KDM6A, KLF6, KLK7, KMT2C, KTN1,
LATS2, LHFPL6, LMNB2, LPP, LRRC2, LRRK1, MAML3, MAP3K14, MAP3K19, MAP3K21, MAP3K5, MAP3K7, MAPK13, MAPKBP1, MARK1, MAST1, MAST2, MECOM, MKNK1, MLLT3, MSH6, MSMB, MYLK2, NAV3, NCAM1,
NCAPD3, NF1, NFKB1, NOS3, NOTCH3, NOTCH4, NPR1, NR4A3, NUMA1, PAK5, PASK, PAX3, PCM1, PDE4DIP, PDZRN4, PGR, PHIP, PI4KB, PIK3C2G, PIK3CG, PIP5K1C, PLK2, POU5F1, PPM1E, PRAG1,
PRKAR1A, PRKD2, PRKDC, PRKG1, PTEN, PXDN, PXN, RAPGEF2, RB1, RBL1, RBPJ, RECQL4, RELA, RPS6KA5, SLCO4A1, SMARCA4, SORL1, SP1, SP140, SPEN, STK31, SULF1, TENM1, THBS3, TMEM123,
TNIK, TNK2, TOX3, TRIP11, TRPS1, TRRAP, TTN, UNC79, VEGFC, WDHD1, XPA, ZFYVE9, ZNF423, ZNF608
